MP:0011257 abnormal head fold morphology
Mus musculus, Enrichr library MGI Mammalian Phenotype 2017

Set type: genes associated with a phenotype

Genes (9):
Gng5, Prkci, Fgfr1, Supt20, Lefty2, Qki, Ctdnep1, Crb2, Cnbp
